Organism: Homo sapiens
Source: miEAA, miRPathDB GO Biological process mature

microRNAs (13):
hsa-miR-200a-3p, hsa-miR-126-3p, hsa-miR-200b-3p, hsa-miR-4467, hsa-miR-223-3p, hsa-miR-9-3p, hsa-miR-23a-3p, hsa-miR-133b, hsa-miR-200c-3p, hsa-miR-6070, hsa-miR-331-3p, hsa-miR-448, hsa-miR-429

microRNA set: hindbrain development
